# trehalase activity

Organism: Arabidopsis thaliana
Source: Gene Ontology annotations
Aspect: molecular function
Evidence codes: IDA direct assay; IEA electronic annotation

Catalysis of the hydrolysis of trehalose or a trehalose derivative.

Genes annotated directly (2):
- TPPD (Haloacid dehalogenase-like hydrolase (HAD) superfamily protein): enables, IDA PMID:24800789
- TRE1 (trehalase 1): enables, IEA

Identifier: GO:0015927
Parent terms: is a hydrolase activity, hydrolyzing O-glycosyl compounds
Child terms with annotated genes: alpha,alpha-trehalase activity (1)
